Organism: Homo sapiens
Source: DisGeNET, all sources
Class: Finding

Score 0.1 to 0.3 (83):
- ATP6V1B2 (ATPase H+ transporting V1 subunit B2)
- BRCA1 (BRCA1 DNA repair associated)
- CREBBP (CREB binding lysine acetyltransferase)
- DVL1 (dishevelled segment polarity protein 1)
- DVL3 (dishevelled segment polarity protein 3)
- EGFR (epidermal growth factor receptor)
- EP300 (EP300 lysine acetyltransferase)
- FBN1 (fibrillin 1)
- FGF5 (fibroblast growth factor 5)
- FZD2 (frizzled class receptor 2)
- KCNH1 (potassium voltage-gated channel subfamily H member 1)
- KCNJ8 (potassium inwardly rectifying channel subfamily J member 8)
- LTBP3 (latent transforming growth factor beta binding protein 3)
- MAB21L1 (mab-21 like 1)
- MGAT2 (alpha-1,6-mannosyl-glycoprotein 2-beta-N-acetylglucosaminyltransferase)
- KMT2A (lysine methyltransferase 2A)
- NOTCH2 (notch receptor 2)
- ROR2 (ROR family WNT receptor 2)
- ORC1 (origin recognition complex subunit 1)
- PPM1B (protein phosphatase, Mg2+/Mn2+ dependent 1B)
- RAD21 (RAD21 cohesin complex component)
- RAP1A (RAP1A, member of RAS oncogene family)
- RAP1B (RAP1B, member of RAS oncogene family)
- DPF2 (double PHD fingers 2)
- RPS23 (ribosomal protein S23)
- SLC3A1 (solute carrier family 3 member 1)
- SLC6A9 (solute carrier family 6 member 9)
- SMARCA2 (SWI/SNF related BAF chromatin remodeling complex subunit ATPase 2)
- SMARCA4 (SWI/SNF related BAF chromatin remodeling complex subunit ATPase 4)
- SMARCB1 (SWI/SNF related BAF chromatin remodeling complex subunit B1)
- SMARCC2 (SWI/SNF related BAF chromatin remodeling complex subunit C2)
- SMARCE1 (SWI/SNF related BAF chromatin remodeling complex subunit E1)
- SOX4 (SRY-box transcription factor 4)
- SOX11 (SRY-box transcription factor 11)
- TAF1 (TATA-box binding protein associated factor 1)
- TAF6 (TATA-box binding protein associated factor 6)
- TCF4 (transcription factor 4)
- KDM6A (lysine demethylase 6A)
- VARS1 (valyl-tRNA synthetase 1)
- WNT5A (Wnt family member 5A)
- MOGS (mannosyl-oligosaccharide glucosidase)
- KMT2D (lysine methyltransferase 2D)
- SMC1A (structural maintenance of chromosomes 1A)
- NAA10 (N-alpha-acetyltransferase 10, NatA catalytic subunit)
- ARID1A (AT-rich interaction domain 1A)
- SMC3 (structural maintenance of chromosomes 3)
- CTDP1 (CTD phosphatase 1)
- ARHGEF2 (Rho/Rac guanine nucleotide exchange factor 2)
- TBX4 (T-box transcription factor 4)
- PREPL (prolyl endopeptidase like)
- TMEM94 (transmembrane protein 94)
- RUSC2 (RUN and SH3 domain containing 2)
- ABCC9 (ATP binding cassette subfamily C member 9)
- MAB21L2 (mab-21 like 2)
- SRCAP (Snf2 related CREBBP activator protein)
- PNPLA6 (patatin like domain 6, lysophospholipase)
- CLP1 (cleavage factor polyribonucleotide kinase subunit 1)
- MAN1B1 (mannosidase alpha class 1B member 1)
- PUF60 (poly(U) binding splicing factor 60)
- ZNF292 (zinc finger protein 292)
- DENND5A (DENN domain containing 5A)
- NIPBL (NIPBL cohesin loading factor)
- AFF4 (ALF transcription elongation factor 4)
- KCNK4 (potassium two pore domain channel subfamily K member 4)
- GMNN (geminin DNA replication inhibitor)
- OTUD6B (OTU deubiquitinase 6B)
- TMCO1 (transmembrane and coiled-coil domains 1)
- SETD5 (SET domain containing 5)
- TENT5A (terminal nucleotidyltransferase 5A)
- PACS1 (phosphofurin acidic cluster sorting protein 1)
- FRMD4A (FERM domain containing 4A)
- HDAC8 (histone deacetylase 8)
- ARID1B (AT-rich interaction domain 1B)
- IRF2BPL (interferon regulatory factor 2 binding protein like)
- NXN (nucleoredoxin)
- VPS33A (VPS33A core subunit of CORVET and HOPS complexes)
- CAMKMT (calmodulin-lysine N-methyltransferase)
- FBXO11 (F-box protein 11)
- UTP23 (UTP23 small subunit processome component)
- SHANK3 (SH3 and multiple ankyrin repeat domains 3)
- NACC1 (nucleus accumbens associated 1)
- VPS13B (vacuolar protein sorting 13 homolog B)
- ARID2 (AT-rich interaction domain 2)

Disease: Long eyelashes
UMLS: C1853738
